Disease: intellectual developmental disorder with cardiac defects and dysmorphic facies
Species: Homo sapiens
Database: GenCC gene-disease validity submissions
Identifier: MONDO:0032672

Genes (1):
- TMEM94 (transmembrane protein 94): moderate (autosomal recessive, Ambry Genetics); definitive (autosomal recessive, ClinGen) PMID:30526868 PMID:30919572; supportive (autosomal recessive, Orphanet) PMID:30526828; strong (autosomal recessive, PanelApp Australia) PMID:30526868; 1 more
